arthrogryposis- oculomotor limitation-electroretinal anomalies syndrome
Homo sapiens, GenCC gene-disease validity submissions

Identifier: MONDO:0007158

Genes (1):
- PIEZO2 (piezo type mechanosensitive ion channel component 2): moderate (autosomal dominant, Ambry Genetics); supportive (autosomal dominant, Orphanet) PMID:23487782; strong (autosomal dominant, PanelApp Australia) PMID:24726473 PMID:27607563
